TMEM138 (Homo sapiens): relations recorded in MSigDB transcription factor motif sets

TMEM138 has its expression controlled by ELK1; ETV7.